# PD232931

Organism: Homo sapiens
Source: Probes & Drugs

Targets (6):
- ALDH1A1 (aldehyde dehydrogenase 1 family member A1): biochemical pActivity 5.6
- AMPC: biochemical pActivity 4.05
- MAPT (microtubule associated protein tau): biochemical pActivity 5.55
- TGR: biochemical pActivity 5.2
- POLB (DNA polymerase beta): biochemical pActivity 4.1
- RXFP1 (relaxin family peptide receptor 1): biochemical pActivity 5.55
